Organism: Homo sapiens
Source: miEAA, NPInter mature

microRNAs (27):
- hsa-miR-10b-3p
- hsa-miR-1179
- hsa-miR-125b-5p
- hsa-miR-1269a
- hsa-miR-144-3p
- hsa-miR-153-3p
- hsa-miR-181c-3p
- hsa-miR-184
- hsa-miR-302a-3p
- hsa-miR-302b-3p
- hsa-miR-302c-3p
- hsa-miR-302d-3p
- hsa-miR-3163
- hsa-miR-373-3p
- hsa-miR-4276
- hsa-miR-4308
- hsa-miR-449b-3p
- hsa-miR-483-3p
- hsa-miR-520b-3p
- hsa-miR-520c-3p
- hsa-miR-520d-3p
- hsa-miR-520e-3p
- hsa-miR-520f-3p
- hsa-miR-562
- hsa-miR-599
- hsa-miR-623
- hsa-miR-9-3p

microRNA set: THUMPD1
